GOBP_NEGATIVE_REGULATION_OF_VIRAL_PROCESS
Homo sapiens, MSigDB 2026.2.Hs, GO biological process

negative regulation of viral process

Exact source: GO:0048525

Members (64):
AICDA APCS APOBEC3A APOBEC3B APOBEC3C APOBEC3D APOBEC3F APOBEC3G APOBEC3H ARK2N BANF1 BST2 BTBD17 CCL5 CH25H CSNK2B EIF2AK2 FAM111A HEXIM1 HMGA2 IFI16 IFIH1 IFIT1 IFIT5 IFITM1
IFITM2 IFITM3 IFNB1 IFNL3 IL32 ILF3 INPP5K ISG15 ISG20 LARP7 MAVS MBL2 MX1 N4BP1 OAS1 OAS2 OAS3 OASL PLSCR1 PPIA PROX1 PTX3 RNASEL RSAD2 SHFL
SLPI SP100 SRPK1 SRPK2 STAT1 TNF TNIP1 TRIM15 TRIM6 UBP1 VAPB ZC3HAV1 ZFP36 ZNFX1
